Organism: Canis lupus familiaris
Source: Gene Ontology annotations
Aspect: biological process
Evidence codes: IEA electronic annotation

Genes annotated directly (1):
- ACE (angiotensin I converting enzyme): involved in, IEA

GO term: substance P catabolic process
The chemical reactions and pathways resulting in the breakdown of the neuropeptide substance P.
Identifier: GO:0010814
Parent terms: is a neuropeptide catabolic process
